# 38966-21-1 CTD 00007124

Organism: Homo sapiens
Source: Enrichr library DSigDB
Set type: genes related to a drug: targets, kinase assay hits, perturbation signatures and literature links
Resource: http://tanlab.ucdenver.edu/DSigDB/DSigDBv1.0/

Genes (13):
APP, ARRB1, CCNA2, CHEK2, H2AX, JAK2, NR5A1, POLA1, PRKDC, RXRA, TDP1, TNFRSF8, XRCC4
